Organism: Bos taurus
Source: Gene Ontology annotations
Aspect: biological process
Evidence codes: IBA biological aspect of ancestor; IEA electronic annotation; ISS sequence or structural similarity

Genes annotated directly (5):
- ITGB5 (integrin subunit beta 5): involved in, IEA; IBA
- FAM171A1 (family with sequence similarity 171 member A1): involved in, IBA; IEA
- RHOA (ras homolog family member A): involved in, ISS; IBA; IEA
- KCTD13 (potassium channel tetramerization domain containing 13): involved in, IEA; ISS
- DNM2 (dynamin 2): involved in, ISS

Genes annotated directly: involved in, IEA (6):
- TNFAIP1 (TNF alpha induced protein 1)
- FHDC1 (FH2 domain containing 1)
- SRC (SRC proto-oncogene, non-receptor tyrosine kinase)
- LUZP1 (leucine zipper protein 1)
- CUL3 (cullin 3)
- ZYX (zyxin)

GO term: stress fiber assembly
The aggregation, arrangement and bonding together of a set of components to form a stress fiber. A stress fiber is a contractile actin filament bundle that consists of short actin filaments with alternating polarity.
Identifier: GO:0043149
Parent terms: is a contractile actin filament bundle assembly; is a actomyosin structure organization
